T-helper 17 cell - Thoracic Thymus
Homo sapiens, Enrichr library HuBMAP ASCTplusB augmented 2022

Set type: marker genes of a cell type
Resource: https://hubmapconsortium.github.io/ccf-asct-reporter/

Genes (110):
- ACSL6 (acyl-CoA synthetase long chain family member 6)
- AIP (AHR interacting HSP90 co-chaperone)
- ANXA1 (annexin A1)
- APOL3 (apolipoprotein L3)
- ATF7IP2 (activating transcription factor 7 interacting protein 2)
- ATXN7L3B (ataxin 7 like 3B)
- BTN3A3 (butyrophilin subfamily 3 member A3)
- C16orf54 (chromosome 16 open reading frame 54)
- C1orf162 (chromosome 1 open reading frame 162)
- CARHSP1 (calcium regulated heat stable protein 1)
- CASP10 (caspase 10)
- CD2 (CD2 molecule)
- CD28 (CD28 molecule)
- CD3D (CD3 delta subunit of T-cell receptor complex)
- CD3G (CD3 gamma subunit of T-cell receptor complex)
- CD40LG (CD40 ligand)
- CD5 (CD5 molecule)
- CD53 (CD53 molecule)
- CD55 (CD55 molecule (Cromer blood group))
- CD7 (CD7 molecule)
- CTSS (cathepsin S)
- DFFA (DNA fragmentation factor subunit alpha)
- DIS3L (DIS3 like exosome 3'-5' exoribonuclease)
- EIF2AK2 (eukaryotic translation initiation factor 2 alpha kinase 2)
- EVI2B (ecotropic viral integration site 2B)
- EXOSC10 (exosome component 10)
- FDPS (farnesyl diphosphate synthase)
- GFER (growth factor, augmenter of liver regeneration)
- GPRIN3 (GPRIN family member 3)
- GZMM (granzyme M)
- HACD4 (3-hydroxyacyl-CoA dehydratase 4)
- HERC5 (HECT and RLD domain containing E3 ubiquitin protein ligase 5)
- HMOX2 (heme oxygenase 2)
- HSH2D (hematopoietic SH2 domain containing)
- ICAM2 (intercellular adhesion molecule 2)
- ICAM3 (intercellular adhesion molecule 3)
- IFI44 (interferon induced protein 44)
- IGBP1 (immunoglobulin binding protein 1)
- IL12RB1 (interleukin 12 receptor subunit beta 1)
- IL32 (interleukin 32)
- IL7R (interleukin 7 receptor)
- ING5 (inhibitor of growth family member 5)
- IRF2 (interferon regulatory factor 2)
- JAML (junction adhesion molecule like)
- KLRB1 (killer cell lectin like receptor B1)
- LAT (linker for activation of T cells)
- LAX1 (lymphocyte transmembrane adaptor 1)
- LIME1 (Lck interacting transmembrane adaptor 1)
- LRRC2 (leucine rich repeat containing 2)
- LSM1 (LSM1 homolog, mRNA degradation associated)
- LSP1 (lymphocyte specific protein 1)
- MDP1 (magnesium dependent phosphatase 1)
- MED6 (mediator complex subunit 6)
- MPI (mannose phosphate isomerase)
- MYL12B (myosin light chain 12B)
- NCBP2 (nuclear cap binding protein subunit 2)
- NDUFB8 (NADH:ubiquinone oxidoreductase subunit B8)
- NDUFS7 (NADH:ubiquinone oxidoreductase core subunit S7)
- NLRP2 (NLR family pyrin domain containing 2)
- NOSIP (nitric oxide synthase interacting protein)
- NSMCE1 (NSE1 component of SMC5/6 complex)
- NTRK1 (neurotrophic receptor tyrosine kinase 1)
- NUDT22 (nudix hydrolase 22)
- OAS2 (2'-5'-oligoadenylate synthetase 2)
- OGFOD2 (2-oxoglutarate and iron dependent oxygenase domain containing 2)
- OS9 (OS9 endoplasmic reticulum lectin)
- P2RY8 (P2Y receptor family member 8)
- P4HB (prolyl 4-hydroxylase subunit beta)
- PARP16 (poly(ADP-ribose) polymerase family member 16)
- PLAAT4 (phospholipase A and acyltransferase 4)
- PLAC8 (placenta associated 8)
- PMM2 (phosphomannomutase 2)
- PUF60 (poly(U) binding splicing factor 60)
- PVRIG (PVR related immunoglobulin domain containing)
- RAB1B (RAB1B, member RAS oncogene family)
- RAD23A (RAD23 nucleotide excision repair protein A)
- RBM8A (RNA binding motif protein 8A)
- REL (REL proto-oncogene, NF-kB subunit)
- RGS10 (regulator of G protein signaling 10)
- RNF185 (ring finger protein 185)
- RORA (RAR related orphan receptor A)
- RP11-356J5.12
- RXYLT1 (ribitol xylosyltransferase 1)
- SELL (selectin L)
- SELPLG (selectin P ligand)
- SERGEF (secretion regulating guanine nucleotide exchange factor)
- SGF29 (SAGA complex associated factor 29)
- SH2D2A (SH2 domain containing 2A)
- SIRPG (signal regulatory protein gamma)
- SLA (Src like adaptor)
- SNF8 (SNF8 subunit of ESCRT-II)
- SORL1 (sortilin related receptor 1)
- SPAG7 (sperm associated antigen 7)
- SRI (sorcin)
- ST6GAL1 (ST6 beta-galactoside alpha-2,6-sialyltransferase 1)
- STK17A (serine/threonine kinase 17a)
- TLR1 (toll like receptor 1)
- TMEM106A (transmembrane protein 106A)
- TMEM254 (transmembrane protein 254)
- TMEM71 (transmembrane protein 71)
- TMIGD2 (transmembrane and immunoglobulin domain containing 2)
- TNFSF10 (TNF superfamily member 10)
- TRANK1 (tetratricopeptide repeat and ankyrin repeat containing 1)
- TRIM22 (tripartite motif containing 22)
- TUSC2 (tumor suppressor 2, mitochondrial calcium regulator)
- UBXN1 (UBX domain protein 1)
- USP10 (ubiquitin specific peptidase 10)
- VSIR (V-set immunoregulatory receptor)
- YWHAB (tyrosine 3-monooxygenase/tryptophan 5-monooxygenase activation protein beta)
- ZBTB16 (zinc finger and BTB domain containing 16)
